# GABA-A receptor activity (GO:0004890)

Organism: Homo sapiens
Source: miEAA, GO Annotations indirect mature

microRNAs (247):
hsa-let-7a-2-3p, hsa-let-7a-3p, hsa-let-7b-3p, hsa-let-7f-1-3p, hsa-let-7f-2-3p, hsa-let-7g-3p, hsa-miR-100-3p, hsa-miR-103a-3p, hsa-miR-107, hsa-miR-1185-1-3p, hsa-miR-1185-2-3p, hsa-miR-1208, hsa-miR-1224-3p, hsa-miR-1236-3p, hsa-miR-1238-3p, hsa-miR-1238-5p, hsa-miR-1247-3p, hsa-miR-1249-5p, hsa-miR-1250-3p, hsa-miR-1251-3p, hsa-miR-125b-5p, hsa-miR-126-5p, hsa-miR-1260a, hsa-miR-1260b, hsa-miR-1266-5p,
hsa-miR-1271-5p, hsa-miR-1273h-3p, hsa-miR-129-5p, hsa-miR-134-5p, hsa-miR-136-3p, hsa-miR-136-5p, hsa-miR-141-5p, hsa-miR-1470, hsa-miR-153-5p, hsa-miR-181b-2-3p, hsa-miR-181b-3p, hsa-miR-182-5p, hsa-miR-1827, hsa-miR-183-3p, hsa-miR-188-3p, hsa-miR-190a-3p, hsa-miR-1910-3p, hsa-miR-203a-3p, hsa-miR-205-3p, hsa-miR-211-3p, hsa-miR-219b-3p, hsa-miR-222-5p, hsa-miR-2355-3p, hsa-miR-24-3p, hsa-miR-2467-3p,
hsa-miR-2682-5p, hsa-miR-26a-1-3p, hsa-miR-26a-2-3p, hsa-miR-26b-5p, hsa-miR-297, hsa-miR-298, hsa-miR-302c-5p, hsa-miR-302f, hsa-miR-3065-5p, hsa-miR-30a-3p, hsa-miR-30d-3p, hsa-miR-30e-3p, hsa-miR-31-3p, hsa-miR-3118, hsa-miR-3120-5p, hsa-miR-3121-3p, hsa-miR-3126-5p, hsa-miR-3134, hsa-miR-3140-5p, hsa-miR-3148, hsa-miR-3156-3p, hsa-miR-3163, hsa-miR-3164, hsa-miR-3177-5p, hsa-miR-3190-3p,
hsa-miR-3202, hsa-miR-335-3p, hsa-miR-335-5p, hsa-miR-34b-5p, hsa-miR-34c-5p, hsa-miR-3529-3p, hsa-miR-3612, hsa-miR-3622a-5p, hsa-miR-3646, hsa-miR-3659, hsa-miR-3672, hsa-miR-3678-3p, hsa-miR-3679-3p, hsa-miR-374a-3p, hsa-miR-374a-5p, hsa-miR-374b-5p, hsa-miR-377-5p, hsa-miR-382-3p, hsa-miR-3924, hsa-miR-3926, hsa-miR-411-5p, hsa-miR-424-3p, hsa-miR-4257, hsa-miR-4264, hsa-miR-4269,
hsa-miR-4270, hsa-miR-4284, hsa-miR-4307, hsa-miR-432-3p, hsa-miR-4329, hsa-miR-4420, hsa-miR-4423-3p, hsa-miR-4438, hsa-miR-4441, hsa-miR-4443, hsa-miR-4446-5p, hsa-miR-4452, hsa-miR-4469, hsa-miR-4470, hsa-miR-4471, hsa-miR-4482-3p, hsa-miR-449c-5p, hsa-miR-4503, hsa-miR-4518, hsa-miR-4524b-3p, hsa-miR-4528, hsa-miR-4533, hsa-miR-4639-3p, hsa-miR-4649-3p, hsa-miR-4658,
hsa-miR-4659a-3p, hsa-miR-4659b-3p, hsa-miR-4667-3p, hsa-miR-4691-3p, hsa-miR-4691-5p, hsa-miR-4698, hsa-miR-4703-3p, hsa-miR-4710, hsa-miR-4722-5p, hsa-miR-4743-3p, hsa-miR-4758-5p, hsa-miR-4768-3p, hsa-miR-4768-5p, hsa-miR-4778-3p, hsa-miR-4778-5p, hsa-miR-4789-5p, hsa-miR-4790-3p, hsa-miR-4795-3p, hsa-miR-4797-3p, hsa-miR-497-3p, hsa-miR-5003-3p, hsa-miR-5004-5p, hsa-miR-500a-5p, hsa-miR-5011-5p, hsa-miR-511-3p,
hsa-miR-5197-5p, hsa-miR-520d-5p, hsa-miR-524-5p, hsa-miR-545-5p, hsa-miR-548aa, hsa-miR-548ac, hsa-miR-548ae-3p, hsa-miR-548ah-3p, hsa-miR-548aj-3p, hsa-miR-548am-3p, hsa-miR-548ap-3p, hsa-miR-548aq-3p, hsa-miR-548bb-3p, hsa-miR-548d-3p, hsa-miR-548h-3p, hsa-miR-548j-3p, hsa-miR-548s, hsa-miR-548t-3p, hsa-miR-548x-3p, hsa-miR-548z, hsa-miR-552-3p, hsa-miR-552-5p, hsa-miR-5580-3p, hsa-miR-5582-3p, hsa-miR-5584-5p,
hsa-miR-5586-3p, hsa-miR-567, hsa-miR-5683, hsa-miR-5692a, hsa-miR-574-5p, hsa-miR-6086, hsa-miR-6124, hsa-miR-627-3p, hsa-miR-650, hsa-miR-6511a-3p, hsa-miR-6511a-5p, hsa-miR-6511b-3p, hsa-miR-6515-3p, hsa-miR-6515-5p, hsa-miR-653-3p, hsa-miR-654-3p, hsa-miR-670-3p, hsa-miR-6715b-5p, hsa-miR-6731-3p, hsa-miR-6749-3p, hsa-miR-6750-5p, hsa-miR-6754-5p, hsa-miR-6758-3p, hsa-miR-676-3p, hsa-miR-6760-3p,
hsa-miR-6777-3p, hsa-miR-6784-3p, hsa-miR-6790-5p, hsa-miR-6792-3p, hsa-miR-6792-5p, hsa-miR-6797-5p, hsa-miR-6802-3p, hsa-miR-6807-5p, hsa-miR-6808-5p, hsa-miR-6809-3p, hsa-miR-6817-3p, hsa-miR-6818-5p, hsa-miR-6820-3p, hsa-miR-6822-5p, hsa-miR-6833-3p, hsa-miR-6849-3p, hsa-miR-6862-3p, hsa-miR-6864-3p, hsa-miR-6867-5p, hsa-miR-6873-3p, hsa-miR-6875-3p, hsa-miR-6875-5p, hsa-miR-6888-3p, hsa-miR-6893-5p, hsa-miR-6894-5p,
hsa-miR-7110-3p, hsa-miR-7150, hsa-miR-7151-3p, hsa-miR-7154-3p, hsa-miR-7159-3p, hsa-miR-7515, hsa-miR-765, hsa-miR-766-5p, hsa-miR-7845-5p, hsa-miR-7855-5p, hsa-miR-8059, hsa-miR-8063, hsa-miR-8068, hsa-miR-8081, hsa-miR-873-3p, hsa-miR-885-3p, hsa-miR-892a, hsa-miR-940, hsa-miR-943, hsa-miR-96-5p, hsa-miR-98-3p, hsa-miR-98-5p
